U2-type post-spliceosomal complex
Schizosaccharomyces pombe, Gene Ontology annotations

A spliceosomal complex that is formed following the second splicing event and contains the spliced product, the excised intron, and three snRNPs, U5, U2 and U6.

Identifier: GO:0071021
Synonyms: major post-spliceosomal complex
Parent terms: is a U2-type spliceosomal complex; is a post-spliceosomal complex
Aspect: cellular component
Evidence codes: IBA biological aspect of ancestor

Genes annotated directly (1):
- prp18 (U5 snRNP-associated protein Prp18): part of, IBA
